Organism: Homo sapiens
Source: GenCC gene-disease validity submissions

Genes (1):
- ADAMTS10 (ADAM metallopeptidase with thrombospondin type 1 motif 10): moderate (autosomal recessive, Ambry Genetics); strong (autosomal recessive, Labcorp Genetics (formerly Invitae)) PMID:15368195 PMID:18567016; definitive (autosomal recessive, G2P) PMID:15368195 PMID:25469541; strong (autosomal recessive, PanelApp Australia) PMID:15368195 PMID:18567016

Disease: Weill-Marchesani syndrome 1
Identifier: MONDO:0010194
